Organism: Drosophila melanogaster
Source: Alliance of Genome Resources disease annotations
Evidence codes: IEA electronic annotation

Associated genes (1):
- Orai (orai): implicated via orthology, IEA based on ORAI1 (Hsa)

Disease: immunodeficiency 9
A T cell deficiency characterized by early onset of recurrent infections due to defective T-cell activation, ectodermal dysplasia, and congenital myopathy that has material basis in homozygous or compound heterozygous mutation in the ORAI1 gene, which encodes a subunit of the plasma membrane calcium channel CRAC, on chromosome 12q24.31.
Identifier: DOID:0111976
Synonyms: CID due to ORAI1 deficiency; combined immunodeficiency due to ORAI1 deficiency; IMD9; immune dysfunction with T-cell inactivation due to calcium entry defect 1
Parent terms: is a autosomal recessive disease; is a T cell deficiency; is a severe combined immunodeficiency
